# GOCC_PERINUCLEAR_THECA

Organism: Homo sapiens
Source: MSigDB 2026.2.Hs, GO cellular component

perinuclear theca

Members (14):
- ACTL7A (actin like 7A)
- ACTL9 (actin like 9)
- ACTRT1 (actin related protein T1)
- ACTRT2 (actin related protein T2)
- ACTRT3 (actin related protein T3)
- CAPZA3 (capping actin protein of muscle Z-line subunit alpha 3)
- CAPZB (capping actin protein of muscle Z-line subunit beta)
- CCIN (calicin)
- CYLC1 (cylicin 1)
- CYLC2 (cylicin 2)
- FABP9 (fatty acid binding protein 9)
- FNDC8 (fibronectin type III domain containing 8)
- GSTO2 (glutathione S-transferase omega 2)
- WBP2NL (WBP2 N-terminal like)

Exact source: GO:0033011
